Organism: Saccharomyces cerevisiae S288C
Source: Gene Ontology annotations
Aspect: cellular component
Evidence codes: IBA biological aspect of ancestor; IDA direct assay; IEA electronic annotation; NAS non-traceable author statement

Genes annotated directly (32):
- DDC1 (Ddc1p): located in, IDA PMID:11825877; IEA
- REC102 (Rec102p): located in, IDA PMID:15044957
- RFA2 (Rfa2p): located in, IDA PMID:9679065
- GMC2 (Gmc2p): located in, IDA PMID:23326245; NAS PMID:28642366
- ZIP2 (Zip2p): located in, NAS PMID:18297071
- HOP1 (Hop1p): located in, IDA PMID:2107981; NAS PMID:28642366
- SAE3 (Sae3p): located in, IDA PMID:15579681; IDA PMID:15620352
- ZIP1 (Zip1p): located in, NAS PMID:28642366
- SMT3 (SUMO family protein SMT3): located in, IDA PMID:16782016
- RFA1 (replication factor A subunit protein RFA1): located in, IDA PMID:9679065
- RED1 (Red1p): located in, NAS PMID:28642366
- RFA3 (Rfa3p): located in, IDA PMID:9679065
- REC107 (Rec107p): located in, IDA PMID:16783010; NAS PMID:16783010; IEA
- RAD50 (MRX complex DNA-binding subunit): is active in, IBA
- MND1 (Mnd1p): is active in, IBA | located in, IDA PMID:11940665; IDA PMID:15249670
- MEI5 (Mei5p): located in, IDA PMID:15579681; IDA PMID:15620352
- SPO11 (DNA topoisomerase (ATP-hydrolyzing)): located in, IDA PMID:9039264
- REC8 (Rec8p): located in, IDA PMID:16357219
- ECM11 (Ecm11p): located in, IDA PMID:23326245; NAS PMID:28642366
- REC104 (Rec104p): located in, IDA PMID:15044957
- CST9 (SUMO ligase CST9): located in, IDA PMID:16782016; NAS PMID:18297071
- SPO22 (Spo22p): located in, NAS PMID:18297071
- PDS5 (sister chromatid cohesion factor PDS5): located in, IDA PMID:11062262
- DMC1 (recombinase DMC1): is active in, IBA | located in, IDA PMID:1581960
- RAD51 (recombinase RAD51): is active in, IBA | located in, IDA PMID:9427283
- SPO16 (Spo16p): located in, NAS PMID:18297071
- REC114 (Rec114p): located in, IDA PMID:16783010; NAS PMID:16783010; IDA PMID:17558514
- HED1 (Hed1p): located in, IDA PMID:16818607
- HOP2 (Hop2p): is active in, IBA | located in, IDA PMID:15249670; IDA PMID:9708739
- MCD1 (kleisin alpha): located in, IDA PMID:18614046
- UBC9 (E2 SUMO-conjugating protein UBC9): located in, IDA PMID:16782016
- MEI4 (Mei4p): located in, IDA PMID:16783010; NAS PMID:16783010; IDA PMID:17558514

Complexes and other annotated entities (6):
- ECM11-GMC2 synaptonemal assembly activation factor complex: located in, IDA PMID:23326245
- HOP2-MND1 recombination assembly factor complex: located in, IDA PMID:15249670
- MER2-MEI4-REC114 meiotic recombination initiation complex: located in, NAS PMID:16783010
- REC102 (Rec102p): located in, IDA PMID:15044957
- Synapsis initiation complex: located in, NAS PMID:18297071
- Synaptonemal complex: located in, NAS PMID:28642366

Further genes annotated to more specific terms (3):
MEC3, RAD17, TOP2

GO term: condensed nuclear chromosome
A highly compacted molecule of DNA and associated proteins resulting in a cytologically distinct nuclear chromosome.
Identifier: GO:0000794
Parent terms: is a nuclear chromosome; is a condensed chromosome
Child terms with annotated genes: checkpoint clamp complex (3); meiotic recombination initiation complex (1); synaptonemal structure (8); synapsis initiation complex (4)
